Organism: Mus musculus
Source: miEAA, GO Annotations indirect mature

microRNAs (270):
mmu-let-7b-5p, mmu-miR-105, mmu-miR-106b-5p, mmu-miR-10a-5p, mmu-miR-10b-5p, mmu-miR-1187, mmu-miR-1191a, mmu-miR-1192, mmu-miR-1195, mmu-miR-1198-5p, mmu-miR-1199-5p, mmu-miR-122-5p, mmu-miR-1224-5p, mmu-miR-124-3p, mmu-miR-124-5p, mmu-miR-125b-2-3p, mmu-miR-129-5p, mmu-miR-130a-3p, mmu-miR-130b-3p, mmu-miR-133a-3p, mmu-miR-136-5p, mmu-miR-139-5p, mmu-miR-140-5p, mmu-miR-141-3p, mmu-miR-142a-3p,
mmu-miR-145a-5p, mmu-miR-146a-3p, mmu-miR-146a-5p, mmu-miR-146b-5p, mmu-miR-148a-3p, mmu-miR-148b-3p, mmu-miR-149-5p, mmu-miR-150-5p, mmu-miR-152-3p, mmu-miR-155-5p, mmu-miR-15a-5p, mmu-miR-17-5p, mmu-miR-181a-5p, mmu-miR-181b-5p, mmu-miR-183-5p, mmu-miR-1839-5p, mmu-miR-185-5p, mmu-miR-186-5p, mmu-miR-188-5p, mmu-miR-1894-5p, mmu-miR-1896, mmu-miR-1897-3p, mmu-miR-18a-5p, mmu-miR-18b-5p, mmu-miR-190a-5p,
mmu-miR-1936, mmu-miR-193b-3p, mmu-miR-194-5p, mmu-miR-1953, mmu-miR-1955-3p, mmu-miR-1958, mmu-miR-1964-5p, mmu-miR-196a-5p, mmu-miR-196b-5p, mmu-miR-1971, mmu-miR-1981-5p, mmu-miR-199b-3p, mmu-miR-19a-3p, mmu-miR-19b-3p, mmu-miR-1a-3p, mmu-miR-1b-5p, mmu-miR-200a-3p, mmu-miR-200b-3p, mmu-miR-200c-3p, mmu-miR-204-5p, mmu-miR-205-5p, mmu-miR-206-3p, mmu-miR-20a-5p, mmu-miR-210-3p, mmu-miR-217-5p,
mmu-miR-219a-5p, mmu-miR-21a-5p, mmu-miR-221-3p, mmu-miR-222-3p, mmu-miR-223-3p, mmu-miR-24-3p, mmu-miR-25-3p, mmu-miR-26a-5p, mmu-miR-27a-3p, mmu-miR-27b-3p, mmu-miR-290a-5p, mmu-miR-291a-3p, mmu-miR-291b-3p, mmu-miR-292a-5p, mmu-miR-294-3p, mmu-miR-295-3p, mmu-miR-296-3p, mmu-miR-296-5p, mmu-miR-297a-5p, mmu-miR-297b-3p, mmu-miR-297b-5p, mmu-miR-297c-5p, mmu-miR-298-5p, mmu-miR-29a-3p, mmu-miR-29b-1-5p,
mmu-miR-301a-3p, mmu-miR-301b-3p, mmu-miR-302a-3p, mmu-miR-302b-3p, mmu-miR-302d-3p, mmu-miR-3058-5p, mmu-miR-3063-3p, mmu-miR-3064-3p, mmu-miR-3064-5p, mmu-miR-3065-5p, mmu-miR-3070-2-3p, mmu-miR-3070-3p, mmu-miR-3079-5p, mmu-miR-3082-5p, mmu-miR-3085-3p, mmu-miR-3086-3p, mmu-miR-3087-3p, mmu-miR-3088-3p, mmu-miR-3089-5p, mmu-miR-3090-3p, mmu-miR-3093-5p, mmu-miR-3097-3p, mmu-miR-3098-5p, mmu-miR-30a-5p, mmu-miR-30b-5p,
mmu-miR-30c-5p, mmu-miR-30d-5p, mmu-miR-30e-5p, mmu-miR-3100-3p, mmu-miR-3108-5p, mmu-miR-3110-5p, mmu-miR-3113-5p, mmu-miR-32-5p, mmu-miR-324-3p, mmu-miR-325-3p, mmu-miR-326-3p, mmu-miR-327, mmu-miR-329-3p, mmu-miR-330-5p, mmu-miR-331-5p, mmu-miR-335-3p, mmu-miR-338-3p, mmu-miR-339-5p, mmu-miR-340-5p, mmu-miR-342-3p, mmu-miR-342-5p, mmu-miR-343, mmu-miR-344-3p, mmu-miR-344d-3p, mmu-miR-344e-3p,
mmu-miR-3470b, mmu-miR-3471, mmu-miR-3473a, mmu-miR-3473c, mmu-miR-3473d, mmu-miR-34b-5p, mmu-miR-362-3p, mmu-miR-362-5p, mmu-miR-363-3p, mmu-miR-367-3p, mmu-miR-370-3p, mmu-miR-374b-5p, mmu-miR-375-3p, mmu-miR-376c-3p, mmu-miR-377-3p, mmu-miR-384-5p, mmu-miR-3964, mmu-miR-410-3p, mmu-miR-425-5p, mmu-miR-429-3p, mmu-miR-433-3p, mmu-miR-448-3p, mmu-miR-448-5p, mmu-miR-450b-5p, mmu-miR-452-3p,
mmu-miR-455-3p, mmu-miR-465a-5p, mmu-miR-465b-5p, mmu-miR-465c-5p, mmu-miR-466a-3p, mmu-miR-466a-5p, mmu-miR-466b-3p, mmu-miR-466c-3p, mmu-miR-466d-3p, mmu-miR-466d-5p, mmu-miR-466e-3p, mmu-miR-466e-5p, mmu-miR-466f-3p, mmu-miR-466f-5p, mmu-miR-466g, mmu-miR-466i-3p, mmu-miR-466i-5p, mmu-miR-466k, mmu-miR-466l-5p, mmu-miR-466m-3p, mmu-miR-466n-3p, mmu-miR-466o-3p, mmu-miR-466p-3p, mmu-miR-466p-5p, mmu-miR-466q,
mmu-miR-467f, mmu-miR-467g, mmu-miR-494-3p, mmu-miR-495-3p, mmu-miR-500-3p, mmu-miR-501-3p, mmu-miR-503-5p, mmu-miR-509-5p, mmu-miR-5101, mmu-miR-511-3p, mmu-miR-5113, mmu-miR-5116, mmu-miR-5125, mmu-miR-5127, mmu-miR-5128, mmu-miR-5135, mmu-miR-539-5p, mmu-miR-541-5p, mmu-miR-542-3p, mmu-miR-543-3p, mmu-miR-544-5p, mmu-miR-547-3p, mmu-miR-590-5p, mmu-miR-665-3p, mmu-miR-666-3p,
mmu-miR-669b-5p, mmu-miR-669c-3p, mmu-miR-669c-5p, mmu-miR-669f-3p, mmu-miR-669h-3p, mmu-miR-669h-5p, mmu-miR-669i, mmu-miR-669j, mmu-miR-669k-3p, mmu-miR-669m-3p, mmu-miR-669n, mmu-miR-672-3p, mmu-miR-672-5p, mmu-miR-673-5p, mmu-miR-674-5p, mmu-miR-682, mmu-miR-686, mmu-miR-687, mmu-miR-690, mmu-miR-693-5p, mmu-miR-694, mmu-miR-697, mmu-miR-704, mmu-miR-706, mmu-miR-707,
mmu-miR-709, mmu-miR-712-5p, mmu-miR-714, mmu-miR-717, mmu-miR-721, mmu-miR-741-3p, mmu-miR-758-3p, mmu-miR-760-3p, mmu-miR-760-5p, mmu-miR-7a-5p, mmu-miR-7b-5p, mmu-miR-872-5p, mmu-miR-875-3p, mmu-miR-882, mmu-miR-9-5p, mmu-miR-92a-3p, mmu-miR-92b-3p, mmu-miR-96-3p, mmu-miR-98-5p, mmu-miR-99b-5p

microRNA set: protein autophosphorylation (GO:0046777)
